ARNTL (basic helix-loop-helix ARNT like 1)
Homo sapiens, ChEA3 tissue library, upper GI

Content: genes co-expressed with the factor in samples of this tissue

Co-expressed genes (300):
TMPOP2, XCL1, CH25H, FTOP1, AP000662.9, CTC-435M10.3, SETP2, BNIP3P33, RP11-408E1.1, PCDHAC2, KIT, BTAF1, TPM4, CCDC71, RP11-393N4.2, RP11-829H16.2, SLC38A1, CYFIP1, IQGAP1, CADPS2, IARS1, TMEM250, TP53TG5, SLC1A5, RP1-6P5.2,
CTD-2010I16.1, RP11-763B22.11, CNOT1, PLEC, JAG1, EIF4G1, HSPA8P1, G3BP1, P4HA1, TBC1D2, PTBP3, ACTN4, MFN2, SELENOO, KIF1C, PTGS2, RPL23AP46, PTPN11, BTBD18, AKR1C4, DIAPH1, PITRM1, IGLV5-52, RPL29P7, PPAN-P2RY11,
LRP10, MYO1E, ARHGEF5, HOMEZ, ATP2A2, CD274, SKI, AL109923.1, MYH9, DLST, AEN, EEF2, NOC2L, ACTR3, SSTR3, GPD2, TSSK5P, RP4-730K3.3, BMAL2, IRAK1, SLC12A4, LAMC1, AHNAK2, CENPB, PTP4A3,
CD44, SERPINB5, EHBP1L1, DCTN1, TRIO, PYGB, SMPD4, CORO1C, SACK1H, GAPDHP61, ARHGAP10, BNC1, FLNA, UHMK1, SLC7A1, FAM53A, NOL6, UBQLN1, PRRC2A, AC005336.4, TK1, CRYZP1, ZC3H7B, UBR3, MICALL1,
TES, POLR1A, ALG5, UTP20, NFE2L1, JPH1, PRPS1P2, HUWE1, HSFX1, ILRUN, MYOF, CAPN1, AHNAK, PKDREJ, UBC, SNRPB, FKBP8, KDM3A, FLII, RP11-598P20.3, HTR1E, MAP7D1, TEKTIP1, LRBA, MYBBP1A,
ACTN1, MTMR8, MTSS2, LMNA, WDR1, SP6, JUP, ENTPD7, FASN, GJB3, NPLOC4, RAPGEF1, ALDOA, P4HB, EIF4G2, SLC39A14, SKP1P1, MCL1, OXR1, IGFBP6, NACC1, FOXJ2, RAI1, ARHGAP23, SURF4,
NUDT4B, NUDT4P2, HSPE1P4, SRCAP, ITGB4, GSR, AC000078.5, PLEKHF1, API5, SART1, SEPTIN9, PACSIN3, BPNT2, TKT, ZNF730, TSSK6, RP11-262H14.5, ITGA6, UGT1A3, KBTBD4, RP3-468K18.6, COL4A6, TGFA, MTOR, PKP3,
EPHA2, TTLL12, KIAA1671, HNRNPUL2, MSN, TTC7A, SFN, LPCAT1, RP11-93K22.1, UBR4, COL17A1, RP11-73M18.2, UGT1A2P, GOT2, RPS3AP30, HNRNPK, OSMR, SMC6, ME1, GDI2, CNTNAP3P2, FERMT1, SLC16A1, FLNB, HEATR1,
NMNAT1P1, PARP10, ANXA2P2, MZF1, AGPS, STK40, GALNT14, OSGIN1, ELAC2, GJA3, RPS6KA4, SUN1, DYNC1H1, PRKDC, SLC20A2, SLC12A8, DHCR24, SH3BP4, RP11-326E7.1, PRDX3P1, TP53BP2, SPTAN1, CDH3, PTGFRN, TNS4,
TDRD7, GPC1, RP11-529F4.1, PLAT, TRRAP, SLC25A5, ANXA2P1, ATP10A, PFKP, MMP14, NUTM2G, DAB2IP, U2AF2, SEC16A, RP11-280O24.3, RNF169, CHMP4B, RP11-504G3.4, ELF4, MTCL2, UBE3C, PRNP, TOM1L2, ANXA2, HCFC1,
LAMA5, ANXA11, CD109, NPHP4, SQOR, SETX, SACK1G, CRLF1, CLUH, AC090945.1, SLC1A3, RHBDD1, RP13-39P12.2, VDR, SRXN1, SDC1, NIBAN2, USP8P1, POM121, STAT6, PPP1CB, ADRA1B, LAMP1, XXBAC-BPG246D15.9, THBD,
SPHK1, MTND1P32, ACTB, AP2B1, PHF2, CDCP1, USP9Y, ICMT, HSPB8, SNX18P7, CANX, TPD52L2, RHOD, MINK1, RPS4XP6, EIF2S1, PKM, IRX4, RP4-734P14.4, PGAM1, RXRA, PSAT1, ISY1-RAB43, CTSZ, PPP4R1
